histone H3K9 demethylase activity
Homo sapiens, Harmonizome dataset GO Molecular Function Annotations 2025

Link: http://amigo.geneontology.org/amigo/term/GO:0032454
Set type: molecular function
Association: gene-molecular function associations from curated gene annotations
Measurement: association by literature curation

Genes (14):
HR, JMJD1C, KDM1A, KDM3A, KDM3B, KDM4A, KDM4B, KDM4C, KDM4D, KDM4E, KDM4F, KDM7A, PHF2, PHF8
